Organism: Homo sapiens
Source: Harmonizome dataset Pathway Commons Protein-Protein Interactions
Set type: interacting protein
Association: protein-protein associations from low-throughput or high-throughput protein-protein interaction data
Measurement: association by data aggregation

Genes (16):
CCL3 GRK6 CXCL13 GNB3 GNAI2 CCL5 GNG8 NEDD8 GNAQ F2R GNA13 CCL16 GNAO1 UBC CXCR4 CCL4

Set: CXCR5
chemokine (C-X-C motif) receptor 5. This gene encodes a multi-pass membrane protein that belongs to the CXC chemokine receptor family. It is expressed in mature B-cells and Burkitt's lymphoma. This cytokine receptor binds to B-lymphocyte chemoattractant (BLC), and is involved in B-cell migration into B-cell follicles of spleen and Peyer patches. Alternatively spliced transcript variants encoding different isoforms have been described for this gene. [provided by RefSeq, Aug 2011] (NCBI Entrez Gene Database, 643)
Link: http://www.ncbi.nlm.nih.gov/gene/643
